# MYRF (myelin regulatory factor)

Organism: Homo sapiens
Source: ChEA3 tissue library, innate immunity
Content: genes co-expressed with the factor in samples of this tissue

Co-expressed genes (299):
KRT18, LRRN4, KRT8, HMGA2, KRT19, ARSI, HAPLN1, BNC1, TAGLN, GDF6, GATA4, PEAR1, NID2, PAPPA, DSC3, TFPI2, HOXC8, ADAMTS19, TYRP1, ADGRG6, NPPB, MICAL2, KRT7, HSPB8, PITX2,
GPR87, TEK, MYL9, TSPAN8, HOXB9, CPA4, RAP1GAP, SHC1, ACTA2, PRAG1, FOXC2, BDKRB1, HAND1, TBX3, RGS5, JPH2, PRDX6, DUSP7, CNN1, TAL1, CREB3L1, SPN, RRP1B, FSHR, FURIN,
NKX2-5, DKK1, NPNT, USP53, MFGE8, COLEC10, SERPINH1, NNMT, FKBP1A, TRABD2B, IPCEF1, MAGEA2B, CTNNAL1, QPRT, AQP3, CDR2L, TMEM200A, MAN1C1, VCL, GKN1, RSPO4, TRPV1, ADAMTS1, PRKCA, EVL,
CCN1, LUM, IGF2BP1, KISS1, MYOZ2, MID2, PLCB2, CHRM2, GIPC3, SUFU, PHLDB2, HSPG2, ARAP3, DSP, TRIM55, GALNT18, HOXD10, FOXQ1, PRAME, FOXL1, HR, SLC27A3, FOXD1, NPR1, SLC9A5,
KDELR3, PXDN, AP3D1, MFSD6, MYOCD, FLT1, AC004231.7, ROR2, C22orf42, CD1A, ALOX15, EGR2, PALD1, SERPINE1, HMGA1, CASS4, PTP4A3, GDF2, PRSS35, THSD1, RP11-404P21.8, UBAP2L, C1orf115, GATA6, MYL7,
ESPNL, OR51B4, DUOXA1, TGFB1, RYK, TMEM45B, EVA1A, FCER2, BLTP2, SACK1H, RBMS2, ITPRIPL1, DUOX1, LIMS4, RFXAP, ADAMTS12, MYH9, SPRR2F, ASAP1, FBLIM1, CHSY3, AGPAT1, PXN, CTTNBP2, ITGA2,
APOL4, TBX2, LAYN, CLEC10A, KCNK6, KDR, ACTN1, GPT, LASP1, SSTR1, ITGA1, MT-CO2, SLX4, ACTN4, DAP, PPFIBP1, KCNH4, XKR3, CFAP58, FFAR4, FCHO1, PTPN7, ACTG2, TPM1, USP2,
TBX18, ZBTB7B, GASK1A, APOC4-APOC2, MCFD2, CARD9, DUXAP9, RRS1, PPP1R16A, SACK1B, AADAC, RP11-411G2.1, MT-ND4, NOMO2, TSPAN17, DIAPH1, MT-CO1, DUOXA2, FRMD6, ZSWIM5P3, SPINT1, ENTREP1, SELENON, TACSTD2, CSNK1G2,
CD1B, RP11-299H22.3, CRLS1, C10orf105, RHO, EIF4G1, LOX, LPP, COL18A1, CMTM1, DGKZ, WDR1, PPM1F, CBL, PCDHGA11, FOXE3, ADGRL4, OTUD7B, ST6GALNAC6, NTSR1, AC139712.2, NOP9, S100A16, RHBDF1, BMP4,
TSC22D4, ANXA10, GPX8, TSLIG3A, NTF3, NXPH3, PARVA, NAT2, MTND2P28, SSH3, SPOCD1, CIC, SOD3, MZF1, ITIH6, SERTM2, DHRS2, PRPS1, ZFP69, POLD1, FZD2, DUOX2, STK38L, SEC16A, RTN4RL2,
AP2M1, TIE1, SLCO2A1, RP11-206L10.2, APOBR, RPS6KA1, OLIG2, PRRC2A, STIM2, PARM1, ADAM15, GFOD1, NR2F6, SRCAP, NDRG2, PRR12, FAM157A, SYNJ2, CDH11, CD226, OCSTAMP, EP400, CD1E, WNT5B, FKBP1B,
LMCD1, AL589743.1, DLC1, PRSS3, MLXIPL, RAC2, APBB1IP, CYP4F2, SLC7A2, HIVEP3, SLC12A9, RSPO3, CRABP2, TRAM2, CTC-471F3.5, CARNS1, DCANP1, RP11-1007J8.1, SLC30A3, ITGA6, ARHGEF15, TBKBP1, RBPJ, MEF2D
